Transcription factor: ZNF329 (zinc finger protein 329)
Species: Homo sapiens
Database: ChEA3 tissue library, colon
Content: genes co-expressed with the factor in samples of this tissue

Co-expressed genes (300):
ZNF546 PPM1K RP11-354K4.1 ZNF268 CA5B NKAP SYT14 CEP43 RP5-1198O20.5 ZNF426 MRLN WDR17 TCTN1 ZNF333 CACNA1A ATP1A4 ZNF429 NANOG ZNF382 RSPH3 CFAP221 RP11-386I23.1 TOGARAM2 WTIP PLA2G2C
MORN3 ZNF835 PGBD4 RP11-58E21.1 SSTR2 SPATA17 GLB1L3 MRPL42 PLD5 ZIK1P1 VWA5B1 KIR3DX1 ZNF829 SCYL3 NEK5 SCRG1 GALR1 ATAD3C DZANK1 RHD RILPL1 RP11-390M11.1 RP11-2I17.1 TCF23 STMND1
C9orf85 CARF ZNF280D DRAXIN CYP4F8 ZFP82 UNGP1 PHACTR3 ZNF675 PCDHA10 SLC7A14 TMEM266 TRMT9B PDE11A CFAP251 AP003068.18 ZNF780A CFAP107 TSLIG3C AARD OLAH CCDC122 ZDHHC15 PXMP4 SLITRK5
ZNF891 ASB18 KIF6 RPSAP48 NIFKP4 ABCA9 FGF12 ACBD7 EFCAB10 RP5-1000K24.2 NPFFR1 AMD1P4 FAM221A CA14 HNRNPA1P54 C2orf81 PINLYP DRC8 ZNF26 DENND2C LRRC74B NEGR1 TRPM1 MTO1 RP11-762H8.2
AP1M1 YWHAQP5 RP11-74M13.4 FGF13 KLRD1 SIGLEC8 CLN5 ZNF527 PCDHA9 FGD5P1 FRRS1L CHST12 EYS CRPPA KLHL33 PRDM5 CYP1A2 WNK3 PARP15 ADAM32 CREG2 SLFN12L PCDHA4 PPP5D1P MCF2L2
FBXL20 POU5F2 GBP1P1 TMEM116 PKD1L2 RP11-617J18.1 SLC1A6 CMB9-22P13.1 ZNF284 ZNF445 RBM22P2 INTU POLN ZNF234 ASB3 CEP41 ZBTB8B SERPINB10 ANKRD20A3P TSPAN10 ZNF611 OPRM1 NME7 P2RX5-TAX1BP3 KCTD19
KIAA2012 ZNF430 TTC7B ZNF383 ZNF660 CD300LG SRD5A1 RP11-346I3.2 SLC36A2 METTL6 ZNF385D HTN1 ADAM29 CFAP206 FAM228B CCDC144A ZNF554 CNDP1 ZNF8 ZNF626 AS3MT MYCBPAP ZNF726 AGBL4 EFCAB6
ZKSCAN3 ZNF493 RAD51D RPS6KA5 SAG ZNHIT3 TERB1 NTRK3 PRLHR UNC13C MTCO1P25 SPATA6L NAP1L6P LDHAL6CP SCD5 RP11-624J6.2 CEACAM22P ZNF85 ZNF562 GPR137C ZNF99 AC008132.13 SEC14L6 MTRFR SHISA9
SFT2D3 OLA1P3 EFCAB12 CCDC169 PLEKHA5 DNAL1 GSDMA ZNF677 ACADL P3H1 FTO CFAP74 CCDC144BP USP8 OR7D2 ZNF419 ASPA WDR93 KYNU SLC35E3 ZNF66 CFAP68 LPIN1 SLC4A8 FAM221B
ANKRD30B CCDC38 KCNB1 XKR5 ZC3H11D RFTN2 RP11-484L7.1 FAM241A BCDIN3D MYO15A MOBP MTND1P10 ZNF850 C2CD3 LINC02898 DYNAP ZNF557 MGAT4C ZSCAN30 GLIPR1L2 RIC3 MAGI2 MYLK3 LLNLF-187D8.1 CCDC170
RP11-307A17.2 HTN3 LCLAT1 TPTE2P2 SPTLC3 FBXO15 TCAF2 SLC16A7 L2HGDH RP11-444E17.6 RP11-38O23.4 ZNF225 MACROD2 GRM6 RGSL1 RP11-169L17.3 ARL10 STK33 NPAP1 PLEKHD1 RCN2 NMNAT1 SRARP CTC-539A10.7 ORAI2
NIM1K NUBPL FOXL2NB CCDC144CP BSND LINC03042 CFAP69 ZBTB8A CDH7 RPL21P135 C2orf92 SLC26A8 HTRA4 SULT1C5P TMC2 OPA3 ZNF713 SFXN2 RP11-358L22.2 METTL8 SLC30A8 ZNF774 LRRC2 RP11-402K9.1 TNFRSF9
